# exocyst

Organism: Danio rerio
Source: Gene Ontology annotations
Aspect: cellular component
Evidence codes: IBA biological aspect of ancestor; IEA electronic annotation

A vesicle tethering complex peripherally associated with the plasma membrane that determines where vesicles dock and fuse. At least eight complex components are conserved between yeast and mammals.

Genes annotated directly (1):
- exoc6 (exocyst complex component 6): part of, IBA; IEA

Genes annotated directly: part of, IEA; IBA (7):
exoc3l1, tnfaip2b, si:dkey-45k15.1, exoc4, tnfaip2a, exoc3l2a, exoc1

Genes annotated directly: part of, IEA (5):
exoc3l2b exoc3l4 exoc6b exoc7 si:dkey-196h17.9

Identifier: GO:0000145
Synonyms: exocyst complex; Sec6/8 complex
Parent terms: is a vesicle tethering complex; part of cell cortex
